Compounds and their targets, Probes & Drugs
Organism: Homo sapiens

PD195512: F2 (inhibitor; covalent)
PD195592: F2 (inhibitor; covalent)
PD195602: F2 (inhibitor; covalent)
PD195425: F2 (inhibitor; covalent; biochemical pActivity 10.15)
PD193844: F2 (inhibitor; covalent; biochemical pActivity 5.7)
PD194117: F2 (inhibitor; covalent; biochemical pActivity 6.89)
CYCLOTHEONAMIDE A: F2 (inhibitor; covalent; biochemical pActivity 7.2); PRSS1 (inhibitor; covalent)
PD194422: F2 (inhibitor; covalent; biochemical pActivity 7.22)
PD195183: F2 (inhibitor; covalent; biochemical pActivity 8.0)
PD194733: F2 (inhibitor; covalent; biochemical pActivity 8.62)
PD194136: F2 (inhibitor; covalent; biochemical pActivity 8.7)
AC-(D)PHE-PRO-BOROLYS-OH: F2 (inhibitor; covalent; biochemical pActivity 9.62)
atecegatran metoxil: F2 (inhibitor; drug target)
EP-217609: F2 (modulator); F10 (modulator)
INOGATRAN: F2 (modulator; biochemical pActivity 7.8); PRSS1 (biochemical pActivity 6.17)
TFLLR-NH2: F2R (agonist; biochemical pActivity 5.41)
F16357: F2R (agonist; cellular pActivity 6.42)
RWJ-56110: F2R (antagonist; biochemical pActivity 6.36)
ATOPAXAR: F2R (antagonist; biochemical pActivity 7.72; cellular pActivity 7.49; drug target)
BAY-598: F2R (biochemical pActivity 5.77); SMYD2 (inhibitor; biochemical pActivity 7.57; cellular pActivity 7.23)
ML161 Analog: F2R (biochemical pActivity 5.78; cellular pActivity 5.49); KMT2A (biochemical pActivity 4.05)
TRAP-6 amide acetate: F2R (biochemical pActivity 6.55; cellular pActivity 6.26)
ML 161: F2R (biochemical pActivity 6.58; cellular pActivity 6.17)
PD128159: F2R (biochemical pActivity 6.82)
SCH-602539: F2R (biochemical pActivity 7.24)
SCH-205831: F2R (biochemical pActivity 7.96)
PZ-128: F2R (inhibitor, antagonist; drug target)
AC-98170: F2RL1 (agonist; biochemical pActivity 5.2; cellular pActivity 5.2)
GB110: F2RL1 (agonist; biochemical pActivity 6.55)
AZ2429: F2RL1 (agonist; biochemical pActivity 6.7)
AC-55541: F2RL1 (agonist; biochemical pActivity 6.7; cellular pActivity 6.7)
Isox-Cha-Chg-ARK(Sulfo-Cy5)-NH2: F2RL1 (agonist; biochemical pActivity 7.8)
I-287: F2RL1 (allosteric modulator; biochemical pActivity 6.78)
AZ7188: F2RL1 (antagonist; biochemical pActivity 5.22)
C391: F2RL1 (antagonist; biochemical pActivity 5.36)
GB88: F2RL1 (antagonist; biochemical pActivity 5.7); LPAR2
AZ8838: F2RL1 (antagonist; biochemical pActivity 5.82; cellular pActivity 5.64)
I-191: F2RL1 (antagonist; biochemical pActivity 7.1)
GB-88: F2RL1 (biochemical pActivity 5.7; cellular pActivity 5.8)
Benzimidazole derivative 10: F2RL1 (cellular pActivity 4.11)
